# amyloid precursor protein metabolic process

Organism: Homo sapiens
Source: Gene Ontology annotations
Aspect: biological process
Evidence codes: IBA biological aspect of ancestor; IDA direct assay; IEA electronic annotation; IMP mutant phenotype; ISS sequence or structural similarity; NAS non-traceable author statement; TAS traceable author statement

The chemical reactions and pathways involving amyloid precursor protein (APP), the precursor of amyloid-beta, a glycoprotein associated with Alzheimer's disease.

Genes annotated directly (10):
- ACHE (acetylcholinesterase (Yt blood group)): involved in, TAS PMID:12769797
- APH1A (aph-1A gamma-secretase subunit): involved in, IDA PMID:25043039; IDA PMID:26280335
- APOE (apolipoprotein E): involved in, IDA PMID:21593558
- KLK6 (kallikrein related peptidase 6): involved in, NAS PMID:12709365
- LDLRAP1 (low density lipoprotein receptor adaptor protein 1): involved in, IMP PMID:12805363
- NCSTN (nicastrin): involved in, IDA PMID:25043039; IDA PMID:26280335
- NSG1 (neuronal vesicle trafficking associated 1): involved in, ISS; IEA
- PSEN1 (presenilin 1): involved in, IDA PMID:26280335
- PSENEN (presenilin enhancer, gamma-secretase subunit): involved in, IDA PMID:25043039; IDA PMID:26280335
- TMCC2 (transmembrane and coiled-coil domain family 2): involved in, IDA PMID:21593558; IBA

Further genes annotated to more specific terms (11):
- APH1B (aph-1B gamma-secretase subunit)
- ADAM10 (ADAM metallopeptidase domain 10)
- APOA1 (apolipoprotein A1)
- ABCA7 (ATP binding cassette subfamily A member 7)
- ADAM9 (ADAM metallopeptidase domain 9)
- ADAM17 (ADAM metallopeptidase domain 17)
- CLN3 (CLN3 lysosomal/endosomal transmembrane protein, battenin)
- BACE1 (beta-secretase 1)
- ABCG1 (ATP binding cassette subfamily G member 1)
- PSEN2 (presenilin 2)
- ADAM19 (ADAM metallopeptidase domain 19)

Identifier: GO:0042982
Synonyms: amyloid precursor protein metabolism; APP metabolic process; APP metabolism
Parent terms: is a protein metabolic process
Child terms with annotated genes: amyloid precursor protein catabolic process (15)
